Set: absence seizures
Species: Homo sapiens
Database: Harmonizome dataset HPO Gene-Disease Associations
Description: Recurrent absence seizures are generalized seizures and are characterized by a loss of consciousness, thus, are a form of dialeptic seizures. (Human Phenotype Ontology, HP_0002121)
Link: http://compbio.charite.de/hpoweb/showterm?id=HP:0002121
Set type: phenotype
Association: gene-phenotype associations by mapping disease genes to disease phenotypes
Measurement: association by data aggregation

Genes (16):
ALDH5A1, CHD2, CSTB, DHFR, EPM2A, GABRA1, GABRB3, GABRG2, GOSR2, KCNMA1, NHLRC1, PCDH19, SCN1A, SCN1B, SCN9A, SZT2
